Sin3b
Mus musculus, miEAA, TransmiR Transcription factors precursor

microRNAs (3):
- mmu-mir-101c
- mmu-mir-7675
- mmu-mir-1950
